Set: morphogenesis of an epithelium (GO:0002009)
Species: Danio rerio
Database: FishEnrichr library GO Biological Process 2018
Set type: genes annotated to a Gene Ontology biological process

Genes (51):
- sox9a (SRY-box transcription factor 9a)
- abca12 (ATP binding cassette subfamily A member 12)
- ppp1caa (protein phosphatase 1, catalytic subunit, alpha isozyme a)
- prkci (protein kinase C, iota)
- buc (bucky ball)
- ephb4a (eph receptor B4a)
- rp1l1a (rp1 like 1a)
- snap29 (synaptosome associated protein 29)
- ptk7b (protein tyrosine kinase 7b)
- ttc8 (tetratricopeptide repeat domain 8)
- sox9b (SRY-box transcription factor 9b)
- wnt3a (wingless-type MMTV integration site family, member 3A)
- bbs1 (Bardet-Biedl syndrome 1)
- s1pr2 (sphingosine-1-phosphate receptor 2)
- gpc4 (glypican 4)
- sox10 (SRY-box transcription factor 10)
- cops6 (COP9 signalosome subunit 6)
- bbs4 (Bardet-Biedl syndrome 4)
- mmp14a (matrix metallopeptidase 14a (membrane-inserted))
- kdm6a (lysine demethylase 6A)
- wnt11 (wingless-type MMTV integration site family, member 11)
- fibpb (FGF1 intracellular binding protein b)
- ctnnb1 (catenin beta 1)
- mcamb (melanoma cell adhesion molecule b)
- ier2a (immediate early response 2a)
- lhx1a (LIM homeobox 1a)
- amotl2a (angiomotin like 2a)
- ctnnb2 (catenin, beta 2)
- lzts2a (leucine zipper, putative tumor suppressor 2a)
- dnm2a (dynamin 2a)
- wnt5b (wingless-type MMTV integration site family, member 5b)
- ephb2a (eph receptor B2a)
- ofd1 (OFD1 centriole and centriolar satellite protein)
- swap70b (switching B cell complex subunit SWAP70b)
- dnaaf1 (dynein axonemal assembly factor 1)
- appb (amyloid beta precursor protein b)
- appa (amyloid beta precursor protein a)
- mmp14b (matrix metallopeptidase 14b (membrane-inserted))
- nphp3 (nephronophthisis 3)
- pak1 (p21 protein (Cdc42/Rac)-activated kinase 1)
- epcam (epithelial cell adhesion molecule)
- ift80 (intraflagellar transport 80 homolog (Chlamydomonas))
- pals1a (protein associated with LIN7 1, MAGUK p55 family member a)
- lbx1b (ladybird homeobox 1b)
- tp53 (tumor protein p53)
- ctsba (cathepsin Ba)
- rap1b (RAP1B, member of RAS oncogene family)
- mkks (MKKS centrosomal shuttling protein)
- ryk (receptor like tyrosine kinase)
- bbs10 (Bardet-Biedl syndrome 10)
- daam1b (dishevelled associated activator of morphogenesis 1b)
